Organism: Mus musculus
Source: Mouse Genome Informatics, Mammalian Phenotype annotations of single-gene genotypes

Genes whose perturbation gives this phenotype (30):
- Hk1 (hexokinase 1): Hk1<dea>/Hk1<dea> PMID:11783948
- Pklr (pyruvate kinase liver and red blood cell): Pklr<char4>/Pklr<char4> PMID:14595440; Pklr<slc>/Pklr<slc> PMID:7492793
- Il2ra (interleukin 2 receptor, alpha chain): Il2ra<tm1Dw>/Il2ra<tm1Dw> PMID:7584142
- Add1 (adducin 1): Add1<tm1Llp>/Add1<tm1Llp> PMID:18723693
- H2-Ab1 (histocompatibility 2, class II antigen A, beta 1): H2-Ab1<bm12>/H2-Ab1<bm12> PMID:8388689
- Prdx2 (peroxiredoxin 2): Prdx2<tm1Yu>/Prdx2<tm1Yu> PMID:12586629
- Slc20a1 (solute carrier family 20, member 1): Slc20a1<tm1Lbek>/Slc20a1<tm1Lbek> PMID:20161774
- Prkag1 (protein kinase, AMP-activated, gamma 1 non-catalytic subunit): Prkag1<tm1.2Mfor>/Prkag1<tm1.2Mfor> PMID:20881209
- Tpi1 (triosephosphate isomerase 1): Tpi1<a-m6Neu>/Tpi1<a-m6Neu> PMID:19220926; Tpi1<rbc19>/Tpi1<rbc19> PMID:29720471
- Slfn14 (schlafen 14): Slfn14<em1Nvm>/Slfn14<+> PMID:33496736
- Epb41 (erythrocyte membrane protein band 4.1): Epb41<tm1Cnby>/Epb41<tm1Cnby> PMID:9927493
- Nmnat3 (nicotinamide nucleotide adenylyltransferase 3): Nmnat3<Gt(3020)Tgen>/Nmnat3<Gt(3020)Tgen> PMID:24739386
- Cd47 (CD47 antigen (Rh-related antigen, integrin-associated signal transducer)): Cd47<tm1Fpl>/Cd47<tm1Fpl> PMID:11986200
- Uros (uroporphyrinogen III synthase): Uros<tm1Cged>/Uros<tm1Cged> PMID:16314073; Uros<tm2Rjde>/Uros<tm3Rjde> PMID:16532394
- Lcat (lecithin cholesterol acyltransferase): Lcat<tm1Nsa>/Lcat<tm1Nsa> PMID:11278414
- Hba-a1 (hemoglobin alpha, adult chain 1): Hba-a1<tm1Ywk>/Hba-a1<tm1Ywk> PMID:8781443
- Ank1 (ankyrin 1, erythroid): Ank1<nb>/Ank1<nb> PMID:6763106; Ank1<M1Wlst>/Ank1<M1Wlst> PMID:21193012; Ank1<ity16>/Ank1<ity16> PMID:23390527
- Abcg5 (ATP binding cassette subfamily G member 5): Abcg5<trac>/Abcg5<trac> PMID:19846887
- Nfe2l2 (nuclear factor, erythroid derived 2, like 2): Nfe2l2<tm1Ywk>/Nfe2l2<tm1Ywk> PMID:15210949
- aha: aha/aha
- Prkaa1 (protein kinase, AMP-activated, alpha 1 catalytic subunit): Prkaa1<tm1Sbj>/Prkaa1<tm1Sbj> PMID:19050047
- Cd59b (CD59b antigen): Cd59b<tm1Jha>/Cd59b<tm1Jha> PMID:12594949
- Foxo3 (forkhead box O3): Foxo3<tm1.1Rdp>/Foxo3<tm1.1Rdp> PMID:17254969
- Sptb (spectrin beta, erythrocytic): Sptb<ja>/Sptb<ja>; Sptb<ja>/Sptb<ja> PMID:6763106
- Spta1 (spectrin alpha, erythrocytic 1): Spta1<sph>/Spta1<sph> PMID:14451913; Spta1<sph-ha>/Spta1<sph-ha>; Spta1<sph-2Bc>/Spta1<sph-2Bc> PMID:6841965; 7 more
- Hbb-b1 (hemoglobin, beta adult major chain): Hbb-b1<tm1Shs>/Hbb-b1<tm1Shs> PMID:12127975
- Prkab1 (protein kinase, AMP-activated, beta 1 non-catalytic subunit): Prkab1<tm1b(KOMP)Wtsi>/Prkab1<tm1b(KOMP)Wtsi> PMID:27666489
- Prdx1 (peroxiredoxin 1): Prdx1<tm1Rave>/Prdx1<tm1Rave> PMID:12891360; Prdx1<tm1Rave>/Prdx1<+> PMID:12891360
- Ldha (lactate dehydrogenase A): Ldha<a-m1Neu>/Ldha<a-m1Neu> PMID:8224816; Ldha<a-m1Neu>/Ldha<a-m1Neu> PMID:3595765
- Slc4a1 (solute carrier family 4 (anion exchanger), member 1): Slc4a1<tm1Llp>/Slc4a1<tm1Llp> PMID:17056673

Further genes annotated to more specific terms (7):
Il2rb Lat Fcgr1 Fcgr3 Fcer1g C3 Il2

Phenotype: hemolytic anemia
deficiency of red cells resulting from an increased rate of erythrocyte destruction
Identifier: MP:0001585
Synonyms: haemolytic anaemia; hemolytic anaemia; increased rate of erythrocyte destruction
Parent terms: is a anemia
Child terms with annotated genes: increased susceptibility to autoimmune hemolytic anemia (3); decreased susceptibility to autoimmune hemolytic anemia (4)
